monooxygenase activity (GO:0004497)
Rattus norvegicus, miEAA, GO Annotations indirect mature

microRNAs (5):
- rno-miR-126a-5p
- rno-let-7d-5p
- rno-miR-126a-3p
- rno-miR-212-3p
- rno-miR-132-3p
